AGAP1 (Homo sapiens): relations recorded in MSigDB transcription factor motif sets

AGAP1 has its expression controlled by EGR4; GTF3A; HIF1A; SP1; TCF4.